Organism: Rattus norvegicus
Source: Gene Ontology annotations
Aspect: biological process
Evidence codes: IEA electronic annotation; ISO sequence orthology

Genes annotated directly (2):
- Mesp1 (mesoderm posterior bHLH transcription factor 1): involved in, IEA; ISO
- Notch1 (notch receptor 1): involved in, IEA; ISO

Further genes annotated to more specific terms (5):
Mir195, Sirt6, Ahr, S1pr1, Adprhl1

GO term: growth involved in heart morphogenesis
Developmental growth that contributes to the shaping of the heart.
Identifier: GO:0003241
Parent terms: is a developmental growth involved in morphogenesis; part of heart morphogenesis; part of heart growth
Child terms with annotated genes: cardiac chamber ballooning (1); circumferential growth involved in left ventricle morphogenesis (1); cardiac muscle tissue growth involved in heart morphogenesis (3); post-embryonic cardiac muscle cell growth involved in heart morphogenesis (1)
